Organism: Homo sapiens
Source: Harmonizome dataset Pathway Commons Protein-Protein Interactions
Set type: interacting protein
Association: protein-protein associations from low-throughput or high-throughput protein-protein interaction data
Measurement: association by data aggregation

Genes (185):
ABI1, ABI3, ABL1, ACP1, ACTA1, ACTA2, ACTB, ACTBL2, ACTC1, ACTG1, ACTG2, AHCY, AK2, ANXA2, APEX1, APP, ARHGAP10, ARHGEF6, ARHGEF7, BRAF, BTF3, CALD1, CALR, CAPNS1, CASP3,
CASP7, CDC42, CDH5, CKB, CPSF6, CSDE1, CTNNA1, CTNNB1, CTNND1, CTTN, DOCK2, DST, ECHS1, EEF2, EFNB1, EFNB2, EFNB3, EIF3I, EIF4B, EIF4E, EIF4G1, ELAVL1, EP300, EPHB1, EPHB2,
EPHB3, EPHB4, EPHB6, ERP44, F2RL2, FBXO28, FES, FYN, G6PD, GANAB, GDI2, GIT1, GIT2, GOT2, GRAP2, GRB2, GSTM3, H4C6, HCK, HRAS, HSPA5, HTT, ISOC1, JUN, JUP,
KDR, LAT, LCK, LCP2, LDHB, LIMK1, LYN, MAP3K1, MAPK1, MAPK10, MAPK11, MAPK14, MAPK3, MAPK6, MAPK8, MAPK9, MAX, MCM3, MKNK1, MYC, MYH10, MYL12A, MYL2, MYLK, NCK1,
NCK2, NF2, NPEPPS, NPHP1, NRP1, NUDC, P4HB, PACSIN3, PAFAH1B1, PAK1, PARD6A, PCMT1, PEBP1, PFAS, PGRMC1, PIN1, PKM, PLCG1, PLCG2, PLK1, PLXNA1, PLXNA2, PLXNA3, PLXNA4, PPM1F,
PPP2R2B, PRKAA2, PRKCE, PSMA1, PSMA2, PSMB7, PSMD13, RAC1, RAC2, RAC3, RAF1, RAP1B, RHOU, RIOK3, ROCK1, RPL23A, RPL24, RPL32, RPS6, SCLY, SEMA3A, SEPTIN2, SFN, SH3GL2, SH3KBP1,
SH3PXD2A, SH3RF1, SH3RF3, SHC1, SNX33, SNX9, SOD2, SORBS1, SORBS2, SORBS3, SOS1, SRC, STMN1, STMN4, SYN1, TGM2, TNK2, TRIM28, TRIO, UBC, UBE2R2, UBE2V1, UBFD1, VAV1, VAV2,
VAV3, VEGFA, VIM, YES1, YWHAB, YWHAE, YWHAG, YWHAH, YWHAZ, ZFYVE19

Gene list: PAK2
p21 protein (Cdc42/Rac)-activated kinase 2. The p21 activated kinases (PAK) are critical effectors that link Rho GTPases to cytoskeleton reorganization and nuclear signaling. The PAK proteins are a family of serine/threonine kinases that serve as targets for the small GTP binding proteins, CDC42 and RAC1, and have been implicated in a wide range of biological activities. The protein encoded by this gene is activated by proteolytic cleavage during caspase-mediated apoptosis, and may play a role in regulating the apoptotic events in the dying cell. [provided by RefSeq, Jul 2008] (NCBI Entrez Gene Database, 5062)
Link: http://www.ncbi.nlm.nih.gov/gene/5062
